Patent ductus arteriosus
Homo sapiens, Enrichr library Jensen DISEASES

Set type: genes associated with a disease
Resource: http://diseases.jensenlab.org/

Genes (14):
- ACTA2 (actin alpha 2, smooth muscle)
- ADO (2-aminoethanethiol dioxygenase)
- AGPAT3 (1-acylglycerol-3-phosphate O-acyltransferase 3)
- ELMOD2 (ELMO domain containing 2)
- HPGD (15-hydroxyprostaglandin dehydrogenase)
- LIMS1 (LIM zinc finger domain containing 1)
- MYH11 (myosin heavy chain 11)
- PRDM6 (PR/SET domain 6)
- PTGER4 (prostaglandin E receptor 4)
- RMND5A (required for meiotic nuclear division 5 homolog A)
- SPHKAP (SPHK1 interactor, AKAP domain containing)
- TFAP2B (transcription factor AP-2 beta)
- TLL1 (tolloid like 1)
- ZNF213 (zinc finger protein 213)
